GAL4 (galactose-responsive transcription factor GAL4)
Saccharomyces cerevisiae, TFLink, small- and large-scale evidence

Targets (1060):
ZPR1, VBA1, ARI1, SIP2, EAR1, RPL38, AFG2, SEC63, MCA1, LSM7, RPC10, GCD11, PPZ1, RIM21, PHM6, YOR1, KRR1, NDI1, TMS1, MRPL4, ATP2, SWS2, RPS25B, SAH1, RPS21B,
ERG12, SSY1, YRF1-2, ADH2, RPS17A, VMA5, CCW14, SRP40, RBG2, ERV1, YSR3, AIM46, EMC5, CST9, BLS1, CHS7, IMD4, EFM2, RPL42B, TIP1, THI7, TPM2, CSG2, MET17, SIM1,
CAB5, QDR1, TRX2, DSE2, ADE13, ERR3, LSM5, CLN2, PRE9, EMP70, PTR2, TAH11, VPS4, SEO1, RTS3, SND2, TPC1, DIC1, RDS1, PET9, CDC37, HXT1, ARO4, SNL1, RPS17B,
STE24, GCY1, ZRG17, AMD1, SEC14, MDM35, MYO1, HXT3, FLO10, ABF2, BUD19, HMRA1, PFK2, TIF34, PAA1, RRP36, SSU1, EMC4, UTH1, BUD7, HPF1, SMM1, HXT16, MSH5, CMD1,
ACO1, PLB3, SDH5, PHS1, TOM6, COT1, TSL1, HAT2, PCS60, SMX2, SPC2, ACC1, ADH1, POM33, SMD2, MRP21, CMP2, SIL1, SAG1, TY5A, HOG1, CUP1-2, SGS1, HHT1, BXI1,
KTR3, ERG10, DPH2, CAX4, SAD1, VCX1, TKL1, TIM10, ATG9, MRPL44, PHO91, AHC1, SMK1, NFS1, STE18, TIM8, DPS1, NOP15, SNF7, INN1, POP8, RPB10, RSC2, PRR1, MMT1,
TOS1, STU2, PTA1, RBD2, NKP2, TPS2, MMS21, DSK2, RPS10A, GUT1, OST2, TMA16, FYV5, FZF1, VBA2, EHT1, RRD1, YKE4, GIP2, SIP5, TOA1, TAH1, SEC61, GPI18, ALG7,
RPS23B, ECM33, ADO1, CHO2, SCS7, RPS3, POC4, ARE1, OST3, ATP16, HSH155, KGD1, VMA2, ELF1, NUP60, TPD3, NPL3, FEX1, MIC19, COX12, TSC13, NOP7, EXG2, SNT309, ERG9,
CAJ1, CLN1, OPT2, MRPL6, SYN8, LPX1, CAF40, FCY21, NOP10, YRF1-1, FRT1, LAP3, CHO1, RPL26A, SLA2, RAD57, SSS1, MRPL27, RDI1, CTR1, SBH2, BAR1, SDC1, CLN3, GEX2,
SPC29, PRP11, LEU1, KES1, ILV5, SOK1, MEF1, MAL12, LCB1, BUD30, RKM1, TUB4, NOP16, RPL23A, FCY2, TDA4, STT3, RAS2, TIF11, MRN1, HOM2, SCW11, BCY1, RPL31B, MAK31,
SEC66, APE3, MPP6, STE3, ABP140, SVS1, YAK1, ZWF1, ATM1, RPL27A, SMF1, MAK3, HXT11, TPS1, SNC2, HXT13, IMD3, TBF1, PHO3, GDT1, RPS27B, TEF1, ATP20, MTM1, AIM34,
SYG1, PCL10, NEM1, PYK2, ILV1, AIP1, RPL41A, BCH1, MSR1, RCF1, THR4, RFA1, MRPL38, RAD53, PGI1, RPS11A, MRPL37, RGI2, COQ2, KAP104, THG1, LCL2, PTH1, MUM2, PRY1,
RET3, ALG9, SUC2, FLC1, WSC2, STF1, ERV46, MIM1, ITR2, MAF1, FEX2, EOS1, ADE5, TMN2, TNA1, LAP2, FYV7, NSE5, SAC1, MRPL32, CYS4, NAM7, HUA1, MUP3, ERV29,
YRB1, WHI3, ARG1, NAT5, MIR1, HMLALPHA2, HTA1, CIT3, HOM6, PAU4, AGA1, GAS2, GAL3, ERG3, SCW4, ZUO1, ESF1, EMP46, ENV9, PDC1, GAB1, BUL1, CRT10, RPS18B, FTH1,
SLI1, SUR7, GPI2, CKI1, VRG4, SSE1, RGM1, GTF1, ERR1, MRPL31, TUB1, REX4, ARP2, YOX1, SDP1, RDR1, APP1, PHO85, RPS30A, DMA2, PRY2, ERP1, TIM12, PHO80, GDA1,
URA3, RPP1A, NCR1, RPL34B, RPS6A, TIM50, NDC1, SPC72, LST4, EGT2, TRP1, ELO1, RSP5, WTM2, CRZ1, RPL8A, ATX1, MATALPHA1, RPL40B, YCK1, VPH1, SSZ1, SSE2, VPS21, RPL37A,
RPL42A, VAM3, FAA1, ZRC1, AVT6, SCS22, VNX1, BUB2, AVT7, POR2, MET32, RPL43B, CHZ1, SMD3, HEM2, MET2, MSA1, SQT1, RPL43A, GAS1, PDA1, PAU6, ORC2, SWF1, GAL10,
ASN2, BUD27, VAN1, AAT2, POA1, SKO1, SVL3, PCM1, RPS11B, CCT6, RPL24A, EFM1, RIM11, GIS1, SSP120, PER33, YBT1, ALG12, NUP120, DAN4, CSC1, MET12, RPP0, DUT1, MNS1,
EGD1, PRO2, VID24, YNK1, CDC24, YEF3, SCT1, ARK1, BAT2, PMT2, RBL2, YAR1, CSE4, KRE6, AUS1, MRPL24, RPS22A, YRF1-4, CYT1, SHY1, RPS26A, MSS51, ALG8, SLY41, GAA1,
RPS23A, PGK1, LCB3, COS5, UME1, MMM1, STP3, CDC31, RPL21A, MRP10, RPS1A, SAM1, SUB1, ATG27, YPS7, BET1, HXT17, RPN13, MRPS16, PLB2, SRL1, ASI1, LSM12, HNM1, FUN26,
MF(ALPHA)2, RPL4A, COS3, ECM3, NOP1, GRX1, PAU3, FMP25, MTQ2, TIP20, SNQ2, NOP53, NGR1, YIH1, RPL28, TVP18, BUD28, TEF4, SOL2, FUR4, GPI1, SUL1, RTN1, RPL20A, MRX7,
GIM5, YRF1-6, TIF6, PGA2, AVT3, PIR1, MSC3, COX8, ALO1, ELO2, CTS1, MDM38, CNL1, GGC1, CIS3, ARC1, PXA2, GAL4, SDO1, ENO2, PAM16, SSH1, MDH2, GET2, RPL27B,
RPL23B, HNT2, FCF2, MF(ALPHA)1, RPS31, PRM5, MRP4, MLH2, MLF3, PTM1, SSB1, REE1, YRF1-3, MRP17, RPS6B, TAL1, BAT1, ERC1, DIG1, MXR1, EPT1, LYS1, RPS10B, PAU14, PMT4,
RPL36B, SCD5, DAP1, ABM1, ARC35, RPL16A, TAT2, USA1, RPL4B, CIN4, CAM1, ZRT1, EXG1, GUP1, RPA12, PGM2, GAS5, CSR1, PSR1, TYS1, RPB4, RNR4, FRE5, PAU8, COS1,
PKP1, IMD2, PGM1, URA4, MIC12, CIR1, SRP102, RPL41B, ISY1, RPL17B, CMC1, CAF20, DFG16, HSP10, KRI1, QCR7, GIC2, HNT3, MAL31, SRL2, POS5, HXT10, TIM13, TMA7, MCM1,
ADE16, HST2, SOR1, ARL1, HRD1, ALD3, RPS12, PTC4, MID1, UTP30, ICE2, HFD1, CYS3, PPQ1, VMA13, GUS1, RSM19, RPL20B, FRS1, MCK1, NCP1, YRF1-7, AGA2, TUB2, FUS1,
SCW10, RPL19B, LYS4, TGL5, RPL22A, USO1, RUP1, CRH1, PAU23, RPS19B, IMG2, MKK1, ALB1, MTH1, SLG1, ACS2, RPL17A, CDS1, NCB2, VBA4, TRX1, NTE1, FAF1, AIR1, MZM1,
RER2, FIT2, ARR3, RPB9, SEC72, DSS4, ATP19, MCH2, UBC7, CAR2, ABP1, ALG6, OXA1, LTP1, TRP4, RPS19A, PAL1, MCP1, SFT1, JIP3, TDA7, SEC12, ALY1, MRPL39, PGA3,
ERV15, LOC1, HXT6, RPS9B, GPI16, URM1, YND1, CST6, RPS27A, UBA3, AUR1, SLS1, DPL1, FCF1, WRS1, OST4, HSH49, RPL33B, LSM4, HOM3, NDD1, GAL2, SOR2, TRI1, EFT1,
ORM1, ERR2, NTR2, RPS1B, ERO1, SCO2, RPL33A, NRT1, RPS21A, LYS9, LYS21, SMF3, ALG3, ORM2, MDL2, RPL14B, HTB1, RPL14A, LDB19, TOK1, ECM5, PMT3, PMA2, VPS73, PXR1,
ALD2, DOC1, RDL1, SFM1, HXT15, STE6, SEC21, PST1, MID2, GPX2, THR1, HXT2, LYP1, RPL35B, GAS3, TOM40, YKE2, RPL3, RIO1, YIF1, SPR1, COX13, ANP1, FLO5, PDR17,
SBP1, RSC9, RLI1, TDH1, ERG4, RIB4, RIM1, PRM1, YME1, MEP1, GLY1, RPS30B, MSN2, AIM17, SPE2, MVD1, MRPL33, SOL1, GUK1, RPL8B, NRD1, ILV6, RTS1, BUD21, HMS2,
MRPS18, BDH1, ZRT3, SPL2, FMP42, RPS22B, MSK1, ADE17, TIM11, NUP42, COQ6, CDC8, PIR3, ECM1, AIM7, RPS26B, PDB1, ERG5, ACB1, CUP1-1, GCD1, TOM7, FUN19, RPL40A, VPS55,
MNN2, PXA1, MGM101, RPL26B, ATP18, MSC2, LDB7, ENO1, UTR4, RPL11B, PHO5, YKT6, ATP15, RRT12, SUI1, SPT4, RRT14, AAD3, AME1, LAC1, RPL36A, DED1, MMS2, ISU2, NIS1,
SAM2, SWD1, OST6, SEN34, CAF120, RPS13, VMA7, CWC21, VPS63, TAF10, PCI8, ELO3, UBC12, SUA5, RRG7, TY3A-G, COX17, SOD1, URC2, ISD11, SMT3, POP6, RPL19A, HOL1, HHF1,
POR1, GON7, YIA6, OAC1, PAT1, ASC1, ROD1, NIP7, SRB6, FRQ1, PRE1, RPL32, MDM10, BET5, IRE1, FRA1, LRP1, YSY6, DUR3, RET2, GRX2, GPI15, RTC6, RPL37B, CYC3,
ADH7, LSM2, NTC20, MEK1, SUN4, FUM1, YCK2, ATR1, RPL25, RPE1, GCN2, UBC9, RPA34, NHP2, RPL30, TSC10, MSG5, YHB1, MCH5, PEP4, ISF1, HSP150, NMA1, ADH3, SHM2,
BUD22, STE2, ERG13, ALR1, AHC2, YPQ1, PRS5, PHO84, SKG3, CPA1, YAH1, RIB5, ADH5, AIM2, THI72, GSH1, BGL2, NTH2, MIX23, WSC3, LAS21, ZEO1, YPS3, DAK1, RPS24B,
DPH6, KAR1, GAL7, SSN3, RSA3, LSM6, CHA4, ICT1, HEK2, CLB3, WTM1, MAL11, ERD2, DUG1, APS1, QCR8, SNC1, SRP21, TSR3, IPT1, MRPS17, HEM1, MIG1, MIP1, PFK27,
MAL13, RMA1, MBR1, DED81, MCH4, POP5, MED11, RPL35A, OCT1, COX7, CWC25, RRP17, RPS25A, PRB1, CEG1, FCY1, TPO5, ALT1, RPS24A, GNA1, SED1, LEU2, UTP11, GAL1, RPS28B,
SFB2, AIM20, SNX3, SEC59, MGA1, DMA1, NOP8, SDS23, TSR2, HUB1, RPL29, PUS9, NAP1, HER1, YIP1, MDH1, FRS2, RIM101, PTK1, CWP1, GND1, RPL24B, ACF2, SSB2, RUB1,
MNN11, VMA9, SIW14, AFR1, HTL1, SSC1, GAL80, LAG1, SFL1, RSM27, ELP6, RPS18A, SPC3, CSN9, ALD5, ZAP1, THI6, HMLALPHA1, RPL31A, RPS29B, BSC6, URA1, HTA2, TOS6, TOP3,
PUT2, YPT6, MDY2, RNR3, PAU10, MFA1, KRE1, RPS29A, RPL22B, RTT102
